Organism: Homo sapiens
Source: Enrichr library DSigDB
Set type: genes related to a drug: targets, kinase assay hits, perturbation signatures and literature links
Resource: http://tanlab.ucdenver.edu/DSigDB/DSigDBv1.0/

Genes (27):
AHR AIFM1 CASP3 CASP9 CAV1 CD38 EGFR ESR1 ITGAM MAP2K1 MAPK1 MAPK3 MCL1 MKI67 MMP1 NFE2L2 NQO1 NR1H4 NR3C1 PECAM1 PPARD PPARG RARB RPS6KA1 TDP1
TP53AIP1 TP73

Gene set: CI-1040 CTD 00003697
